# glucocorticoid metabolic process

Organism: Homo sapiens
Source: Harmonizome dataset GO Biological Process Annotations 2023
Set type: biological process
Association: gene-biological process associations from curated gene annotations
Measurement: association by literature curation

The chemical reactions and pathways involving glucocorticoids, hormonal C21 corticosteroids synthesized from cholesterol. Glucocorticoids act primarily on carbohydrate and protein metabolism, and have anti-inflammatory effects. (Gene Ontology, GO_0008211)

Genes (8):
YWHAH HSD11B2 CBR1 CYP11B1 CYP17A1 CYP21A2 CYP11B2 CYP11A1

Link: http://amigo.geneontology.org/amigo/term/GO_0008211
